Signaling by NOTCH1 PEST Domain Mutants in Cancer
Homo sapiens, Harmonizome dataset Reactome Pathways 2014

Link: http://www.reactome.org/PathwayBrowser/#/R-HSA-2644602
Set type: pathway

Genes (72):
- ADAM10 (ADAM metallopeptidase domain 10)
- TBL1X (transducin beta like 1 X-linked)
- ADAM17 (ADAM metallopeptidase domain 17)
- HEY1 (hes related family bHLH transcription factor with YRPW motif 1)
- HDAC9 (histone deacetylase 9)
- HEY2 (hes related family bHLH transcription factor with YRPW motif 2)
- CUL1 (cullin 1)
- FBXW7 (F-box and WD repeat domain containing 7)
- RPS27A (ribosomal protein S27a)
- NOTCH1 (notch receptor 1)
- CCNC (cyclin C)
- CNTN1 (contactin 1)
- APH1A (aph-1A gamma-secretase subunit)
- HDAC2 (histone deacetylase 2)
- DTX4 (deltex E3 ubiquitin ligase 4)
- NCOR1 (nuclear receptor corepressor 1)
- ITCH (itchy E3 ubiquitin protein ligase)
- SKP1 (S-phase kinase associated protein 1)
- MIB2 (MIB E3 ubiquitin protein ligase 2)
- HDAC10 (histone deacetylase 10)
- MAML1 (mastermind like transcriptional coactivator 1)
- NCOR2 (nuclear receptor corepressor 2)
- RBPJ (recombination signal binding protein for immunoglobulin kappa J region)
- NUMB (NUMB endocytic adaptor protein)
- DLL1 (delta like canonical Notch ligand 1)
- MAML3 (mastermind like transcriptional coactivator 3)
- CREBBP (CREB binding lysine acetyltransferase)
- ARRB2 (arrestin beta 2)
- DLK1 (delta like non-canonical Notch ligand 1)
- HDAC3 (histone deacetylase 3)
- JAG1 (jagged canonical Notch ligand 1)
- APH1B (aph-1B gamma-secretase subunit)
- PSENEN (presenilin enhancer, gamma-secretase subunit)
- TLE2 (TLE family member 2, transcriptional corepressor)
- DTX2 (deltex E3 ubiquitin ligase 2)
- KAT2A (lysine acetyltransferase 2A)
- HDAC5 (histone deacetylase 5)
- MYC (MYC proto-oncogene, bHLH transcription factor)
- PSEN2 (presenilin 2)
- TBL1XR1 (TBL1X/Y related 1)
- TLE1 (TLE family member 1, transcriptional corepressor)
- HES5 (hes family bHLH transcription factor 5)
- DTX1 (deltex E3 ubiquitin ligase 1)
- HDAC7 (histone deacetylase 7)
- KAT2B (lysine acetyltransferase 2B)
- NEURL1 (neuralized E3 ubiquitin protein ligase 1)
- RBX1 (ring-box 1)
- HDAC8 (histone deacetylase 8)
- HES1 (hes family bHLH transcription factor 1)
- TLE3 (TLE family member 3, transcriptional corepressor)
- MIB1 (MIB E3 ubiquitin protein ligase 1)
- HDAC11 (histone deacetylase 11)
- DNER (delta/notch like EGF repeat containing)
- NCSTN (nicastrin)
- HEYL (hes related family bHLH transcription factor with YRPW motif like)
- JAG2 (jagged canonical Notch ligand 2)
- HDAC1 (histone deacetylase 1)
- CDK8 (cyclin dependent kinase 8)
- HDAC4 (histone deacetylase 4)
- EP300 (EP300 lysine acetyltransferase)
- SNW1 (SNW domain containing 1)
- MAMLD1 (mastermind like domain containing 1)
- DLL4 (delta like canonical Notch ligand 4)
- TLE4 (TLE family member 4, transcriptional corepressor)
- ARRB1 (arrestin beta 1)
- NEURL1B (neuralized E3 ubiquitin protein ligase 1B)
- UBC (ubiquitin C)
- MAML2 (mastermind like transcriptional coactivator 2)
- HDAC6 (histone deacetylase 6)
- UBB (ubiquitin B)
- UBA52 (ubiquitin A-52 residue ribosomal protein fusion product 1)
- HIF1A (hypoxia inducible factor 1 subunit alpha)
